VAX1 (ventral anterior homeobox 1)
Homo sapiens, ChEA3 tissue library, muscle

Content: genes co-expressed with the factor in samples of this tissue

Co-expressed genes (300):
GAGE1, CEACAM21, PRAME, CTAG1B, CTAG1A, LHFPL3, GAGE2A, TLL2, XAGE1A, DSCR4, CXorf49, CXorf49B, CTAG2, AC103563.3, RPL13P, XAGE1B, RP11-402P6.12, DSCR8, MED15P1, RP11-156F23.2, PTMAP3, NKX6-3, SNX18P14, RP11-494M8.1, RP11-386G11.11,
MAGEA6, CT45A6, RP11-124D9.1, CIMIP2A, XRCC6P4, RPL7AP58, PABPC1P10, CT45A2, GAGE12J, HNRNPA1P2, UBE2MP1, RPL36A-HNRNPH2, TUFMP1, PHB1P18, RP11-669B18.1, MAGEA11, HORMAD1, RPS11P7, HNRNPA1P65, HNRNPA1P18, HNRNPA1P39, ACTG1P15, EEF1A1P33, HMGB1P13, HNRNPA1P30,
HNRNPA1P22, MSTN, SLC25A5P3, AC074121.4, CT45A5, RP11-312J18.5, AC004129.9, RPS2P35, NF1P4, NXF2, PPP1R11P1, CT45A8, RPSAP61, RBBP4P5, RP11-561N12.2, RP11-433A19.2, HNRNPA3P14, CFL1P2, MTND5P30, EIF4A2P4, RPS3AP9, CYRIB, RP11-159H22.1, NXPH1, HNRNPKP4,
RP11-533F5.2, RP11-537H15.4, AL022344.2, AC073310.4, NPM1P31, EDN3, MED15P6, YBX1P6, CT45A1, HNRNPA3P3, ANKRD26P1, RBBP4P4, HNRNPA3P5, RP11-956J14.2, RP11-134K13.2, RP11-745A24.2, RP11-760D2.10, ACTBP9, RP3-347M6.2, MAGEA10, UBE2SP1, AC073900.4, RPS3AP52, MESTP4, XRCC6P3,
CTD-2033A16.2, HNRNPA1P51, MAP2K1P1, KMT5AP1, AC073610.5, HNRNPA1P38, MCIDAS, RP11-193H5.2, RP11-325P15.2, RP11-405A12.1, HNRNPA3P4, RP4-595K12.1, HNRNPA1P28, EIF2S2P2, YWHAZP2, RP11-589F5.4, RP11-941H19.2, EIF4A1P5, TUBA3E, CTD-2013N17.1, SETSIP, HNRNPA1P64, RP11-444J21.2, RP11-141P6.1, KLRC2,
RP11-402J6.3, RPL23AP63, YBX1P2, RP5-1100H13.3, RPL29P7, PTMAP2, GS1-21A4.2, AC109815.2, NF1P8, CYP51A1P1, MAGEA2B, RP11-655B23.1, FAM171B, HNRNPA1P56, HNRNPA1P9, AC007325.3, AC023491.1, RP11-344N17.6, HNRNPA3P6, RPL37A, RP3-486D24.1, TSEN15P1, HSPA8P11, MESTP3, EIF5AP2,
SLC25A5P2, KCNG3, PBX2P1, PPIAP31, RP11-140L24.4, CYP4F32P, RPS2P48, ASS1P9, RPEL1, HNRNPA1P55, MAGEA12, AC103563.2, RPL10P5, CKS1BP6, CT45A9, ST13P4, KLRC3, RP11-312J18.3, AC009961.2, MAGEA5P, RP11-9L18.2, RP11-267D19.2, RP11-752G15.4, HSPD1P7, HNRNPA1P52,
EEF1A1P13, OR8G3, NBPF4, PHB1P8, RP11-79L9.2, RPS4XP8, GLRXP1, PAICSP3, RPL14P3, NF1P6, NAP1L4P3, RPL5P3, CBX3P1, SETP16, NUCLEOLIN, CNOT7P2, RP11-452G18.1, DSCC1, PPEF1, NOP56P3, CCT5P2, RP11-164H5.1, DNAJA1P2, AC073464.11, MAGEA2,
AK6P2, SKA2P1, RP11-522B15.6, RP11-6K23.1, RPS2P55, RP11-419M24.5, PSMB7P1, ANP32BP1, NUS1P3, RPS2P2, GTF2IP6, RP11-81A1.3, ZNF479, AC078899.1, RP11-81H14.3, EIF4A1P3, EIF4A1P7, FKBP4P1, MAGEA3, RNF212, RPL5P27, PSMD7P1, MTND4P28, EIF4A1P4, RP11-142L4.3,
H2AC1, RPL12P38, RP11-584P21.4, CNN2P7, MTBP, MAP2K1, NCAPD2P1, TNFRSF8, CTSL3P, TUBBP6, KRTAP3-2, RPS10P28, RBBP4P3, CASP3P1, CCND3, RAC1P4, NGFR, RP3-337H4.6, NDUFB9P2, ARFGEF3, TRIL, RAB39A, BZW1P1, CSAG4, ORC1,
NPM1P41, HNRNPA1P13, IGHVIII-38-1, AC002069.5, CTD-2192J16.24, NPM1P35, RP11-195B21.3, ABHD17AP6, RP11-424C20.2, HMGB1P45, GS1-257G1.1, RASGEF1C, DLX1, HNRNPA1P23, HNRNPA1P71, STIP1P3, EIF2S3B, ZNF736P6Y, MAP2, RPL17P26, RP6-159A1.2, YBX1, RP11-815N9.2, MTHFD2P7, HSPD1P2,
RPL17-C18orf32, NF1P7, SETP4, SP3P, ZYG11A, RP11-247C2.1, RPL12P13, LHX2, DUSP6, EI24P2, DYNLL1P1, ST13P2, HNRNPA1P17, PHB1P3, DPH3P1, ALG1L12P, HNRNPA1P4, LRTM2, ACTBP11, HNRNPCP9, RP11-320A16.1, SAPCD2, RP11-467L19.11, ATAD2, RP5-1106E3.1
